# U4 snRNA binding

Organism: Caenorhabditis elegans
Source: Gene Ontology annotations
Aspect: molecular function
Evidence codes: IBA biological aspect of ancestor; IDA direct assay; IEA electronic annotation

Binding to a U4 small nuclear RNA (U4 snRNA).

Genes annotated directly (3):
- B0205.15 (ncRNA): enables, IEA
- sart-3 (Spliceosome associated factor 3, U4/U6 recycling protein): enables, IDA PMID:25753661
- prp-4 (Pre-mRNA processing factor 4 (PRP4)-like domain-containing protein): enables, IBA

Identifier: GO:0030621
Parent terms: is a snRNA binding
